Organism: Danio rerio
Source: ZFIN single-gene phenotypes, by affected structure or process
Aspect: zebrafish anatomy

Genes whose perturbation gives this phenotype (56):
- zmynd11 (zinc finger, MYND-type containing 11): (ventral region increased distribution) zmynd11<ihb803/ihb803> ZDB-PUB-181017-10; (ventral region increased distribution) zmynd11<ihb802/ihb802> ZDB-PUB-181017-10
- bsd: (quality) bsd<p12cdb> (AB/TU) ZDB-PUB-060503-2
- iqck (IQ motif containing K): (hypoplastic) WT + MO1-iqck ZDB-PUB-151006-9
- col2a1b (collagen, type II, alpha 1b): (decreased size) AB + MO1-col2a1b ZDB-PUB-110425-4
- apc (APC regulator of WNT signaling pathway): (morphology) apc<hu745/hu745> ZDB-PUB-101004-15
- fndc3a (fibronectin type III domain containing 3A): (decreased amount) WT + MO1-fndc3a ZDB-PUB-190919-7; (decreased width) WT + MO1-fndc3a ZDB-PUB-190919-7; (epidermal basal stratum malformed) fndc3a<wue1/wue1> ZDB-PUB-190919-7; 10 more
- tbx16 (T-box transcription factor 16): (cell mislocalised) tbx16<m423/m423> (AB) ZDB-PUB-970210-6
- acd (ACD shelterin complex subunit and telomerase recruitment factor): (apoptotic) WT + MO1-acd ZDB-PUB-110214-36
- perp (p53 apoptosis effector related to pmp22): (cell circular) WT + MO1-perp ZDB-PUB-041108-3
- nphp1 (nephronophthisis 1): (absent) zf106Tg + MO1-nphp1 + MO4-tp53 ZDB-PUB-110602-26
- unm_t30924: (absent) unm_t30924<t30924> (TU) ZDB-PUB-060606-1
- hmcn1 (hemicentin 1): (epidermis morphology) hmcn1<tq207/tq207> ZDB-PUB-970210-21
- cpt: (decreased size) cpt<m586/m586> (AB) ZDB-PUB-970210-6; (decreased size) cpt<m346/m346> (AB) ZDB-PUB-970210-6; (decreased size) cpt<m282/m282> ZDB-PUB-970210-6; 1 more
- sufu (suppressor of fused homolog (Drosophila)): (epithelium undulate) sufu<tm146d/tm146d> ZDB-PUB-970210-21
- fzd2 (frizzled class receptor 2): (decreased size) WT + MO2-fzd2 + MO3-fzd2 ZDB-PUB-010807-16
- cep55l (centrosomal protein 55 like): (morphology) cep55l<e48/e48> ZDB-PUB-150211-5
- bmp4 (bone morphogenetic protein 4): (decreased size) bmp4<b1172/+> ZDB-PUB-111011-2; (decreased size) bmp4<b1150/b1150> ZDB-PUB-111011-2; (decreased size) bmp4<b1150/+> ZDB-PUB-111011-2; 3 more
- atp6v1e1b (ATPase H+ transporting V1 subunit E1b): (decreased size) atp6v1e1b<hi577aTg/hi577aTg> ZDB-PUB-140513-269
- itga3b (integrin subunit alpha 3b): (rough) itga3b<tj2b/tj2b> ZDB-PUB-970210-21
- bmp1a (bone morphogenetic protein 1a): (decreased length) bmp1a<tp34/tp34> ZDB-PUB-970210-21; (undulate) bmp1a<tf5/+>; bmp1a<tm317a/+> ZDB-PUB-970210-21; (decreased length) bmp1a<tp207/tp207> ZDB-PUB-970210-21
- max (myc associated factor X): (absent) WT + MO1-max ZDB-PUB-140502-19
- klu: (malformed) klu<m472/m472> (AB) ZDB-PUB-970210-6
- cdipt (CDP-diacylglycerol--inositol 3-phosphatidyltransferase (phosphatidylinositol synthase)): (degenerate) cdipt<hsc158/hsc158> ZDB-PUB-200818-16
- ap1g2 (adaptor related protein complex 1 subunit gamma 2): (decreased size) WT + MO1-ap1g2 ZDB-PUB-170405-7; (absent) WT + MO1-ap1g2 ZDB-PUB-170405-7
- smad4a (SMAD family member 4a): (absent) WT + MO1-smad4a ZDB-PUB-140502-19
- col1a1a (collagen, type I, alpha 1a): (decreased size) AB + MO2-col1a1a ZDB-PUB-110425-4
- chrd (chordin): (multiple) chrd<tm84/tm84> ZDB-PUB-970210-21; (multiple) chrd<tt250/tt250> ZDB-PUB-970210-21; (increased size) chrd<tt250/tt250> ZDB-PUB-050104-8; 1 more
- mtm1 (myotubularin 1): (absence due to degeneration) mtm1<zf711/zf711> (AB) ZDB-PUB-160823-2; (absent) AB + MO3-mtm1 ZDB-PUB-160823-2; (degenerate) mtm1<zf711/zf711> (AB) ZDB-PUB-160823-2; 2 more
- clocka (clock circadian regulator a): (aplastic) AB + MO1-clocka ZDB-PUB-170709-3
- mgaa (MAX dimerization protein MGA a): (ventral region decreased distribution) mgaa<ihb801/ihb801> ZDB-PUB-181017-10; (absent) WT + MO6-mgaa ZDB-PUB-140502-19
- fcho2 (FCH and mu domain containing endocytic adaptor 2): (decreased size) AB + MO1-fcho2 ZDB-PUB-120410-13
- smad5 (SMAD family member 5): (hypoplastic) smad5<dty40/+> ZDB-PUB-970210-21; (postero-ventral region hypoplastic) smad5<dty40/+> ZDB-PUB-970210-21; (flattened) smad5<m169/m169> (AB) ZDB-PUB-970210-6; 6 more
- acvr1l (activin A receptor, type 1 like): (morphology) acvr1l<m100/m100> (AB) ZDB-PUB-970210-6; (aplastic) acvr1l<tm110b/tm110b> ZDB-PUB-091101-15; (absent) acvr1l<m100/m100> (AB) ZDB-PUB-970210-6
- piwil2 (piwi-like RNA-mediated gene silencing 2): (aplastic) WT + MO1-piwil2 ZDB-PUB-091221-8
- col22a1 (collagen, type XXII, alpha 1): (has fewer parts of type fin fold actinotrichium) y1Tg + MO3-col22a1 ZDB-PUB-090616-31; (decreased size) col22a1<j131/j131>; y1Tg/y1Tg ZDB-PUB-090616-31; (has fewer parts of type fin fold actinotrichium) col22a1<j131/j131>; y1Tg/y1Tg ZDB-PUB-090616-31
- tll1 (tolloid-like 1): (hypoplastic) tll1<tf215a/tf215a> ZDB-PUB-970210-21; (hypoplastic) tll1<tv9b/tv9b> ZDB-PUB-970210-21; (absent) tll1<tv9b/tv9b> (TU) ZDB-PUB-990628-1; 12 more
- slc40a1 (solute carrier family 40 member 1): (kinked) sd2Tg; y1Tg + MO1-slc40a1 ZDB-PUB-050818-2
- plod1a (procollagen-lysine, 2-oxoglutarate 5-dioxygenase 1a): (decreased size) AB + MO1-plod1a ZDB-PUB-110425-4; (malformed) AB + MO1-plod1a ZDB-PUB-110425-4
- ap1g1 (adaptor related protein complex 1 subunit gamma 1): (absent) WT + MO2-ap1g1 ZDB-PUB-170405-7; (decreased size) WT + MO2-ap1g1 ZDB-PUB-170405-7
- fcho1 (FCH and mu domain containing endocytic adaptor 1): (morphology) AB + MO1-fcho1 ZDB-PUB-120410-13
- gpc4 (glypican 4): (cell dislocated proctodeum) gpc4<m119/m119> (AB) ZDB-PUB-970210-6
- frem1a (Fras1 related extracellular matrix 1a): (rough) frem1a<tr240/tr240> ZDB-PUB-970210-21
- apela (apelin receptor early endogenous ligand): (abnormal) apela<zf438/zf438> ZDB-PUB-140106-3; (mesenchyme morphology) apela<a142/a142> ZDB-PUB-171110-5; (mesenchyme morphology) apela<a141/a141> ZDB-PUB-171110-5; 2 more
- unm_t30922: (absent) unm_t30922<t30922> (TU) ZDB-PUB-060606-1
- piezo1 (piezo type mechanosensitive ion channel component 1 (Er blood group)): (increased accumulation epidermal cell) zf106Tg + MO1-piezo1 ZDB-PUB-120417-7; (increased accumulation epidermal cell) WT + MO1-piezo1 ZDB-PUB-120417-7; (increased accumulation epidermal cell) s1999tTg; zc1044aEt + MO1-piezo1 ZDB-PUB-120417-7
- hhip (hedgehog interacting protein): (epithelium undulate) hhip<tc256d/tc256d> ZDB-PUB-970210-21
- fras1 (Fraser extracellular matrix complex subunit 1): (epidermis morphology) fras1<tm95b/tm95b> ZDB-PUB-970210-21; (edematous) fras1<tm95b/tm95b> ZDB-PUB-970210-21
- dag1 (dystroglycan 1): (decreased size) WT + MO1-dag1 ZDB-PUB-020708-4
- tob1a (transducer of ERBB2, 1a): (decreased size) TU + MO1-tob1a ZDB-PUB-070601-1
- clint1a (clathrin interactor 1a): (malformed) clint1a<hi1520Tg/hi1520Tg> (AB) ZDB-PUB-090706-18; (neutrophil mislocalised) clint1a<hi1520Tg/hi1520Tg> (AB) ZDB-PUB-090706-18; (leukocyte mislocalised) AB + MO2-clint1a ZDB-PUB-090706-18
- frem2a (FRAS1 related extracellular matrix 2a): (edematous) frem2a<ta90/ta90> ZDB-PUB-970210-21; (epidermis morphology) frem2a<ta90/ta90> ZDB-PUB-970210-21
- szl (sizzled): (duplicated) szl<tm305/tm305> ZDB-PUB-970210-21; (increased size) szl<tm305/tm305> ZDB-PUB-050104-8; (duplicated) szl<tm305/tm305> ZDB-PUB-050104-8; 1 more
- bmp2b (bone morphogenetic protein 2b): (hypoplastic) bmp2b<tc300a/tc300a> ZDB-PUB-970210-21; (hypoplastic) bmp2b<ta72a/ta72a> ZDB-PUB-970210-21; (absent) WT + MO2-bmp2b ZDB-PUB-140502-19
- bmpr1aa (bone morphogenetic protein receptor type 1Aa): (decreased size) bmpr1aa<hu4087/hu4087> ZDB-PUB-111025-3
- myo5b (myosin VB): (embryonic anal fin morphogenesis decreased process quality) myo5b<uq23ks/uq23ks> ZDB-PUB-190227-6; (epithelial cell protruding) myo5b<uq23ks/uq23ks> ZDB-PUB-190227-6; (malformed) myo5b<uq23ks/uq23ks> ZDB-PUB-190227-6
- zdhhc13 (zDHHC palmitoyltransferase 13): (decreased thickness) AB + MO1-zdhhc13 ZDB-PUB-140513-202; (decreased thickness) AB + MO2-zdhhc13 ZDB-PUB-140513-202

Phenotype: ventral fin fold
Region of the median fin fold that develops into the anal and caudal fin.
Identifier: ZFA:0001069
Synonyms: anal fin fold; tail fin fold; ventral fin
Parent terms: is a multi-tissue structure; part of median fin fold
